Gene list: DYNLL2
Species: Homo sapiens
Database: Harmonizome dataset Pathway Commons Protein-Protein Interactions
Description: dynein, light chain, LC8-type 2.  (NCBI Entrez Gene Database, 140735)
Link: http://www.ncbi.nlm.nih.gov/gene/140735
Set type: interacting protein
Association: protein-protein associations from low-throughput or high-throughput protein-protein interaction data
Measurement: association by data aggregation

Genes (465):
ABCD3, ABL1, ACACA, ACAD11, ACTR1A, ADGRV1, AGGF1, AIMP2, ALYREF, AMBRA1, AMOT, AMOTL1, ANAPC10, ANXA2, AP3B1, APC, ARB2A, ARCN1, ARHGEF17, ARHGEF2, ARL1, ARL8B, ASF1A, ASH2L, ATAD3A,
ATXN2L, AURKA, AXIN1, BACH1, BAG2, BAG3, BANF1, BBS9, BCAS2, BCL2L11, BCL7C, BET1, BMF, BTRC, C1orf35, CAD, CAMSAP2, CAMSAP3, CCDC59, CCDC77, CCDC8, CCNA2, CCNT1, CCT2, CCT3,
CCT4, CCT5, CCT6A, CCT7, CCT8, CDC14A, CDC23, CDC42, CDC42EP1, CDK17, CDK2, CDK5RAP2, CELF1, CELF2, CENPF, CEP152, CEP55, CEP63, CFL1, CHAF1A, CIZ1, CLASP1, CLASP2, CNOT12, COA5,
COG5, COG7, COL1A1, COX5B, CPSF6, CREB3L2, CREBBP, CROCC, CSE1L, CSNK1A1, CSNK1D, CSNK1E, CSNK2A1, CSNK2B, CTNNA1, CTNNB1, CTPS1, CTTNBP2NL, CUL2, DAZAP1, DBR1, DCAF7, DDA1, DDB1, DEFA1,
DES, DIAPH3, DLG1, DLG2, DLG4, DLGAP1, DNAJA2, DNAJC9, DNAL4, DYNC1H1, DYNC1I1, DYNC1I2, DYNC1LI1, DYNC1LI2, DYNC2I1, DYNC2I2, DYNLL1, DYNLRB1, DYRK1A, EDC4, EED, EIF4G2, ELAVL1, ELOC, EML3,
ENKD1, EP300, EPB41L2, EPB41L3, EPM2AIP1, ERI2, ESS2, EWSR1, FAM110B, FAM117A, FAM117B, FAM53C, FBXO30, FBXO38, FBXW11, FIP1L1, FIS1, FLII, FLYWCH1, FNTA, FNTB, FOXK1, FOXK2, FRG1, FUS,
FYTTD1, GATAD2A, GCN1, GFAP, GIPC1, GLCCI1, GNL3L, GPHN, GPRIN2, GRIA4, GSK3B, GSTP1, GTSE1, H1-3, H1-4, HDAC2, HERC1, HEY1, HIKESHI, HIRA, HLA-DPA1, HLA-DPB1, HLA-DQA1, HLA-DQA2, HLA-DQB1,
HLA-DQB2, HLA-DRA, HLA-DRB1, HLA-DRB3, HLA-DRB4, HLA-DRB5, HLTF, HMGB1, HMMR, HNRNPA1, HNRNPA2B1, HNRNPD, HNRNPF, HNRNPH1, HNRNPUL1, HOMER3, HOXA9, HOXB9, HOXC8, HOXC9, HSD17B4, HSP90AA1, HSPA1B, HSPA5, HSPB1,
IER3IP1, IFFO2, IPO5, IQCB1, IQGAP3, KANK1, KANK2, KDM1A, KIAA0232, KLF16, KLHL40, KNSTRN, KPNA3, LAGE3, LARS1, LATS1, LDHB, LENG1, LIN7A, LIN7C, LONP2, LRRFIP2, LSM14A, LSM2, LTF,
LZTS2, MAGOH, MAP2, MAP7D2, MAPK8, MARCKS, MARK2, MASTL, MATR3, MAZ, MED30, MED8, MKI67, MOB4, MORC3, MPDZ, MPO, MPP7, MSANTD4, MSH6, MSX1, MTPAP, MYBBP1A, MYH10, MYH2,
MYL12A, MYL6, MYO5A, MZT2A, MZT2B, NACA, NARF, NCOR1, NEDD4L, NEFH, NEFM, NEK9, NF2, NIN, NOL8, NUP155, NUP50, OGT, OTUD4, PAK1, PALS1, PCM1, PCMTD2, PDCD10, PDCD6,
PDCD7, PHF5A, PIGR, PIMREG, PIP, PLEC, PLS3, POLR2A, PPIH, PPIL1, PPP1R3F, PPP2CA, PPP2CB, PPP2R1A, PPP2R1B, PRC1, PRKAR1A, PRKAR2A, PRMT1, PRPF19, PRPF3, PRPF31, PTBP1, PTBP2, PTBP3,
PTPN14, PUF60, PUM1, RAB10, RAB1A, RAB23, RAB8B, RABAC1, RAC3, RAE1, RALY, RAN, RASAL2, RB1, RB1CC1, RBFOX2, RBL1, RBL2, RBM14, RBM39, RBM4, RBMS1, RCBTB1, RCOR1, RCOR3,
RER1, RIF1, RNF169, RNPC3, RPA2, RPL11, RPL12, RPL30, RPL35A, RPL38, RPLP0, RPLP1, RPRD1A, RPS10, RPS11, RPS14, RPS17, RPS19BP1, RPS27, RPS28, RPS4X, RPS7, RRP36, SACK1B, SACK1D,
SACK1G, SACK1H, SACS, SCLT1, SCN3A, SEC13, SEC16A, SEC23B, SEC24B, SEPTIN9, SERBP1, SERPINE1, SETX, SF3A1, SF3B1, SF3B2, SF3B5, SHANK2, SIKE1, SIPA1L1, SKA3, SKP1, SMARCA5, SMARCB1, SNAP29,
SNRNP35, SNRNP48, SNRPA, SNRPE, SNX22, SNX24, SNX3, SPAG5, SRI, SRP19, SRRM1, SSBP1, SSRP1, STIP1, STK25, STRIP1, STRN, STRN3, STRN4, SUGP2, SUPT16H, TAF15, TARDBP, TCF20, TCP1,
TENT4A, TERF2, TEX15, TF, TFCP2, THAP10, THOC2, TIA1, TIMM44, TLK1, TLK2, TMED10, TMEM33, TMPO, TMTC2, TNPO1, TNPO2, TNRC6C, TOPBP1, TP53, TP53BP1, TRIM21, TRIM33, TRIP11, TROAP,
TRPS1, TUBA1A, TUBA1C, TUBB, TXN, UBC, UIMC1, UNC45A, UPF1, UPF2, USP34, VAT1, VIPAS39, VPS33B, WDR41, WDR48, WWC1, XIAP, XIRP1, XPC, XPO1, XPO5, XRCC5, XRCC6, YAP1,
YIPF1, YKT6, YWHAB, YWHAE, YWHAG, YWHAH, YWHAQ, ZMAT5, ZMYM2, ZMYM3, ZMYM4, ZMYND11, ZNF609, ZNF618, ZNF768
